GO term: sulfurtransferase activity
Species: Danio rerio
Database: Gene Ontology annotations
Description: Catalysis of the transfer of sulfur atoms from one compound (donor) to another (acceptor).
Identifier: GO:0016783
Synonyms: sulphurtransferase activity
Parent terms: is a transferase activity, transferring sulphur-containing groups
Child terms with annotated genes: thiosulfate-cyanide sulfurtransferase activity (2); molybdenum cofactor sulfurtransferase activity (1); lipoate synthase activity (1); molybdopterin synthase activity (1); thiosulfate-thiol sulfurtransferase activity (1); molybdopterin-synthase sulfurtransferase activity (1); tRNA-5-taurinomethyluridine 2-sulfurtransferase activity (1)
Aspect: molecular function
Evidence codes: IBA biological aspect of ancestor; IEA electronic annotation; ISS sequence or structural similarity

Genes annotated directly (4):
- lias (lipoic acid synthetase): enables, IEA
- trmu (tRNA 5-methylaminomethyl-2-thiouridylate methyltransferase): enables, IEA
- mocs3 (molybdenum cofactor synthesis 3): enables, IEA; ISS
- ctu2 (cytosolic thiouridylase subunit 2 homolog (S. pombe)): enables, IBA

Further genes annotated to more specific terms (4):
- mocos (molybdenum cofactor sulfurase)
- mocs2 (molybdenum cofactor synthesis 2)
- tstd1 (thiosulfate sulfurtransferase like domain containing 1)
- tstd3 (thiosulfate sulfurtransferase like domain containing 3)
